Organism: Homo sapiens
Source: DSigDB
Evidence: text mining of abstracts

Genes named with it (3):
- TUBE1 (tubulin epsilon 1): PMID 21836336, 20937594, 22003072, 21309084, 23620199, 24124473
- IGHD1-7 (immunoglobulin heavy diversity 1-7): PMID 21481526, 20937595, 21391620, 20521224, 23196784, 20730488
- ERBB2 (erb-b2 receptor tyrosine kinase 2): PMID 20521224, 23196784, 23620199, 20730488, 24451727

Compound: Maitansine
